Organism: Homo sapiens
Source: Rat Genome Database Pathway Ontology annotations
Evidence codes: IMP mutant phenotype; ISO sequence orthology

Genes annotated directly (3):
- CAV1 (caveolin 1): ISO PMID:29069575
- PARK7 (Parkinsonism associated deglycase): ISO PMID:29069575
- TSC2 (TSC complex subunit 2): IMP PMID:15066998

Further genes annotated to more specific terms (65):
A2M, ARRB2, ATF3, AXIN1, BAMBI, CAMK2A, CCN2, CREB1, CREBBP, CTNNB1, DACT2, DAXX, DCN, DYNLRB1, EIF2A, FKBP1A, FOXH1, FOXO1, FOXO3, FOXO4, GRB2, ITCH, MAP3K7, NEDD4L, OCLN,
PARD6A, PDPK1, PML, PPP1CA, PPP1R15A, PPP2CA, PPP2CB, PPP2R2A, RHOA, RNF111, RPS6KB1, RUNX1, RUNX2, RUNX3, SHC1, SKIL, SMAD2, SMAD3, SMAD4, SMAD7, SMURF1, SMURF2, SOS1, SPTBN1, STRAP,
TAB1, TAB2, TGFB1, TGFB2, TGFB3, TGFBR1, TGFBR2, TGFBR3, TGFBRAP1, WWP1, XIAP, YAP1, YWHAE, ZFYVE16, ZFYVE9

Pathway: transforming growth factor-beta signaling pathway
The transforming growth factor-beta (TGF-beta) signaling pathway regulates numerous cellular processes such as proliferation, differentiation, migration and cell death. The SMAD-dependent pathway represents the core signaling cascade mediated by the TGF-beta superfamily. Mutations in the TGF-beta family are responsible for a number of human diseases.
Identifier: PW:0000206
Parent terms: is a transforming growth factor-beta superfamily mediated signaling pathway
Child terms with annotated genes: transforming growth factor-beta Smad dependent signaling pathway (66); altered transforming growth factor-beta signaling pathway (7)
